# Trigonocephaly

Organism: Homo sapiens
Source: DisGeNET, all sources
Class: Congenital Abnormality

Score 0.3 or more (16):
- FREM1 (FRAS1 related extracellular matrix 1)
- FGFR1 (fibroblast growth factor receptor 1)
- FGFR2 (fibroblast growth factor receptor 2)
- BMP2 (bone morphogenetic protein 2)
- EFNB1 (ephrin B1)
- ERF (ETS2 repressor factor)
- EZH2 (enhancer of zeste 2 polycomb repressive complex 2 subunit)
- SMAD6 (SMAD family member 6)
- NELL1 (neural EGFL like 1)
- TCF12 (transcription factor 12)
- TWIST1 (twist family bHLH transcription factor 1)
- ZIC1 (Zic family zinc finger 1)
- BBS9 (Bardet-Biedl syndrome 9)
- IFT122 (intraflagellar transport 122)
- WDR35 (WD repeat domain 35)
- ALX4 (ALX homeobox 4)

Score 0.1 to 0.3 (31):
GLI3, ACTB, ACTG1, CHD4, DPH1, FLI1, GNAS, KRAS, KMT2A, MSX2, PPP3CA, PTCH1, RB1, DPF2, SLC6A9, ZIC2, PDHX, DPM2, TRIP12, EFTUD2, IFT140, HUWE1, CD96, SRCAP, ARHGEF9,
ADNP, C2CD3, MAGEL2, KLHL7, ASXL1, FLCN

Score below 0.1, mostly text-mined (5):
- MECP2 (methyl-CpG binding protein 2)
- SOX11 (SRY-box transcription factor 11)
- CER1 (cerberus 1, DAN family BMP antagonist)
- FOXP1 (forkhead box P1)
- CDON (cell adhesion associated, oncogene regulated)

UMLS: C0265535
